# Argonaute RISC component family (AGO)

Organism: Homo sapiens
Source: HGNC gene groups

References: PMID:32503341.

Members (4):
AGO1, AGO2, AGO3, AGO4

Identifier: HGNC group 2037
Parent terms: subgroup of Argonaute/PIWI family
